# 3-Methylglutaconic aciduria type 2

Organism: Homo sapiens
Source: DisGeNET, all sources
Class: Disease or Syndrome

Score 0.3 or more (1):
TAFAZZIN

Score 0.1 to 0.3 (2):
- FKBP1A (FKBP prolyl isomerase 1A)
- MEST (mesoderm specific transcript)

Score below 0.1, mostly text-mined (27):
- ZBTB18 (zinc finger and BTB domain containing 18)
- CASP3 (caspase 3)
- CSF3 (colony stimulating factor 3)
- CASP8 (caspase 8)
- CAT (catalase)
- DES (desmin)
- DMD (dystrophin)
- DTNA (dystrobrevin alpha)
- FKBP1AP1 (FKBP prolyl isomerase 1A pseudogene 1)
- FKBP1AP2 (FKBP prolyl isomerase 1A pseudogene 2)
- FKBP1AP3 (FKBP prolyl isomerase 1A pseudogene 3)
- FKBP1AP4 (FKBP prolyl isomerase 1A pseudogene 4)
- FXN (frataxin)
- HADHA (hydroxyacyl-CoA dehydrogenase trifunctional multienzyme complex subunit alpha)
- PGC (progastricsin)
- PPARA (peroxisome proliferator activated receptor alpha)
- SLC6A8 (solute carrier family 6 member 8)
- TBX1 (T-box transcription factor 1)
- PLA2G6 (phospholipase A2 group VI)
- ATRN (attractin)
- CLDN1 (claudin 1)
- LDB3 (LIM domain binding 3)
- MGA (MAX dimerization protein MGA)
- TMEM70 (transmembrane protein 70)
- PNPLA2 (patatin like domain 2, triacylglycerol lipase)
- OPA3 (outer mitochondrial membrane lipid metabolism regulator OPA3)
- SLC25A21 (solute carrier family 25 member 21)

UMLS: C0574083
